RSU1
Homo sapiens, miEAA, NPInter mature

microRNAs (21):
- hsa-miR-224-3p
- hsa-miR-3140-3p
- hsa-miR-590-3p
- hsa-miR-944
- hsa-miR-143-3p
- hsa-miR-421
- hsa-miR-7-2-3p
- hsa-miR-409-3p
- hsa-miR-188-3p
- hsa-miR-548t-5p
- hsa-miR-573
- hsa-miR-3164
- hsa-miR-29a-3p
- hsa-miR-522-3p
- hsa-miR-433-3p
- hsa-miR-548p
- hsa-miR-1252-5p
- hsa-miR-630
- hsa-miR-132-3p
- hsa-miR-212-3p
- hsa-miR-3194-5p
